immunodeficiency 113
Rattus norvegicus, Rat Genome Database disease ontology annotations

A primary immunodeficiency disease that is characterized by recurrent infections and usually show features of autoimmunity and autoinflammation, such as hemolytic anemia, thrombocytopenia, hepatosplenomegaly, leukocytosis, neutrophilia, and elevated acute phase reactants, and that has material basis in homozygous mutation in the ARPC5 gene on chromosome 1q25.

Identifier: DOID:0051056
Synonyms: IMMUNODEFICIENCY 113 WITH AUTOIMMUNITY AND AUTOINFLAMMATION
Parent terms: is a autosomal recessive disease; is a primary immunodeficiency disease
Evidence codes: ISO sequence orthology

Genes annotated directly (1):
- Arpc5 (actin related protein 2/3 complex, subunit 5): ISO from OMIM
